Organism: Homo sapiens
Source: Enrichr library Rummagene kinases
Set type: gene sets mined from supplementary tables of open-access papers
Resource: https://rummagene.com/

Genes (104):
- ALOX12 (arachidonate 12-lipoxygenase, 12S type)
- AOX1 (aldehyde oxidase 1)
- APOE (apolipoprotein E)
- ATOX1 (antioxidant 1 copper chaperone)
- BNIP3 (BCL2 interacting protein 3)
- CAT (catalase)
- CCL5 (C-C motif chemokine ligand 5)
- CCS (copper chaperone for superoxide dismutase)
- CYBA (cytochrome b-245 alpha chain)
- CYBB (cytochrome b-245 beta chain)
- CYGB (cytoglobin)
- DHCR24 (24-dehydrocholesterol reductase)
- DUOX1 (dual oxidase 1)
- DUOX2 (dual oxidase 2)
- DUSP1 (dual specificity phosphatase 1)
- EPHX2 (epoxide hydrolase 2)
- EPX (eosinophil peroxidase)
- FOXM1 (forkhead box M1)
- FTH1 (ferritin heavy chain 1)
- FUS (FUS DNA/RNA binding protein)
- GCLC (glutamate-cysteine ligase catalytic subunit)
- GCLM (glutamate-cysteine ligase modifier subunit)
- GPX1 (glutathione peroxidase 1)
- GPX2 (glutathione peroxidase 2)
- GPX3 (glutathione peroxidase 3)
- GPX4 (glutathione peroxidase 4)
- GPX5 (glutathione peroxidase 5)
- GPX6 (glutathione peroxidase 6)
- GPX7 (glutathione peroxidase 7)
- GSR (glutathione-disulfide reductase)
- GSS (glutathione synthetase)
- GSTP1 (glutathione S-transferase pi 1)
- GSTZ1 (glutathione S-transferase zeta 1)
- GTF2I (general transcription factor IIi)
- HMOX1 (heme oxygenase 1)
- HSPA1A (heat shock protein family A (Hsp70) member 1A)
- JUN (Jun proto-oncogene, AP-1 transcription factor subunit)
- KEAP1 (kelch like ECH associated protein 1)
- KRT1 (keratin 1)
- LPO (lactoperoxidase)
- MAF (MAF bZIP transcription factor)
- MBL2 (mannose binding lectin 2)
- MGST3 (microsomal glutathione S-transferase 3)
- MPO (myeloperoxidase)
- MPV17 (mitochondrial inner membrane protein MPV17)
- MSRA (methionine sulfoxide reductase A)
- MT3 (metallothionein 3)
- NCF1 (neutrophil cytosolic factor 1)
- NCF1B (neutrophil cytosolic factor 1B (pseudogene))
- NCF1C (neutrophil cytosolic factor 1C (pseudogene))
- NCF2 (neutrophil cytosolic factor 2)
- NCF4 (neutrophil cytosolic factor 4)
- NFE2 (nuclear factor, erythroid 2)
- NFE2L1 (NFE2 like bZIP transcription factor 1)
- NFE2L2 (NFE2 like bZIP transcription factor 2)
- NOS2 (nitric oxide synthase 2)
- NOX3 (NADPH oxidase 3)
- NOX4 (NADPH oxidase 4)
- NQO1 (NAD(P)H quinone dehydrogenase 1)
- NRF1 (nuclear respiratory factor 1)
- NUDT1 (nudix hydrolase 1)
- OXR1 (oxidation resistance 1)
- OXSR1 (oxidative stress responsive kinase 1)
- PDLIM1 (PDZ and LIM domain 1)
- PNKP (polynucleotide kinase 3'-phosphatase)
- PPARG (peroxisome proliferator activated receptor gamma)
- PPARGC1A (PPARG coactivator 1 alpha)
- PRDX1 (peroxiredoxin 1)
- PRDX2 (peroxiredoxin 2)
- PRDX3 (peroxiredoxin 3)
- PRDX4 (peroxiredoxin 4)
- PRDX5 (peroxiredoxin 5)
- PRDX6 (peroxiredoxin 6)
- PREX1 (phosphatidylinositol-3,4,5-trisphosphate dependent Rac exchange factor 1)
- PRNP (prion protein (Kanno blood group))
- PTGS1 (prostaglandin-endoperoxide synthase 1)
- PTGS2 (prostaglandin-endoperoxide synthase 2)
- PXDN (peroxidasin)
- RAC1 (Rac family small GTPase 1)
- RAC2 (Rac family small GTPase 2)
- RNF7 (ring finger protein 7)
- RPS27A (ribosomal protein S27a)
- SCARA3 (scavenger receptor class A member 3)
- SELENOP (selenoprotein P)
- SELENOS (selenoprotein S)
- SFTPD (surfactant protein D)
- SIRT2 (sirtuin 2)
- SOD1 (superoxide dismutase 1)
- SOD2 (superoxide dismutase 2)
- SOD3 (superoxide dismutase 3)
- SQSTM1 (sequestosome 1)
- SRXN1 (sulfiredoxin 1)
- STK25 (serine/threonine kinase 25)
- SURF1 (SURF1 cytochrome c oxidase assembly factor)
- TARDBP (TAR DNA binding protein)
- TPO (thyroid peroxidase)
- TTN (titin)
- TXN (thioredoxin)
- TXNRD1 (thioredoxin reductase 1)
- TXNRD2 (thioredoxin reductase 2)
- UBA52 (ubiquitin A-52 residue ribosomal protein fusion product 1)
- UBB (ubiquitin B)
- UBC (ubiquitin C)
- UCP2 (uncoupling protein 2)

Set: PMC7875116-mmc4.xlsx-ROS markers-Input ROS1
Study: PMC7875116
